# Fibroid Tumor

Organism: Homo sapiens
Source: DisGeNET, all sources
Class: Neoplastic Process

Score 0.3 or more (6):
- ESR1 (estrogen receptor 1)
- SMAD3 (SMAD family member 3)
- SFRP1 (secreted frizzled related protein 1)
- TSC2 (TSC complex subunit 2)
- WNT5B (Wnt family member 5B)
- INHBA (inhibin subunit beta A)

Score 0.1 to 0.3 (17):
BCL2, PCNA, PARP1, BAX, EZH2, MKI67, MYC, TGFBR1, CYP19A1, FH, IGF1, IGF2, PGR, TGFB3, TP53, HMGA2, MED12

Score below 0.1, mostly text-mined (390):
KIT, CTNNB1, FN1, CDKN2A, VCAN, AR, COMT, FGF2, TGFB1, VEGFA, ACTB, CYP17A1, DES, EGF, ESR2, MMRN1, CD6, EDN1, GPER1, CXCL8, MMP2, KAT6B, ALK, CCND1, COL1A1,
CUX1, CYP1A1, CYP2B6, DNMT1, EGFR, EGR1, GSTM1, CCN1, MDM2, PLAG1, PRL, PTEN, TNF, KANSL1, MIR200C, MIR21, MIR29C, ALDH1A1, CASP3, CAV1, CD34, CDH1, CCN2, CYP1B1, ACE,
DNMT3A, DPT, EDNRB, EPO, EWSR1, FMOD, GAPDH, GJA1, PRLHR, HOXA10, HTC2, IGF1R, IGFBP2, IGFBP3, IL2, IL4, KRAS, SMAD2, SMAD4, SMAD7, MCL1, PAEP, SERPINE1, PBX3, PTCH1,
PTGS2, RBP1, SHBG, TERT, TXN, YWHAG, SQSTM1, DLEC1, SPIN1, CD274, MUC16, CD24, H3P10, ACP1, ACTG1, PLIN2, AGRP, AGTR2, AHR, AKT2, AKR1B1, ANGPT1, ANGPT2, APEX1, ARNT,
ATF3, BAK1, BCL6, BMP2, DST, CA2, CALD1, CCND2, CCNG1, CD44, CDK2, CDKN1A, CDKN1B, CEBPB, COL3A1, COL4A5, COL4A6, CPN1, CPN2, CR2, CSF2, CTSL, DAPK1, DBI, DFFA,
DFFB, DHCR24, SARDH, DRD1, DRD2, ATN1, EDNRA, EFNA4, EGR2, EPHB2, ERBB2, ERBB3, ERCC2, ETS1, F3, FBLN1, FBN1, EFEMP1, FGF1, FGFR1, FGFR3, FGR, FOXO3, MTOR, FZD2,
MSTN, GH1, GHR, GLI1, GNRH1, GNRH2, GNRHR, GRB2, GRIA2, NR3C1, GRM2, GTF2H1, HIF1A, HMGN2, HOXA11, HPGD, HRAS, HSD17B2, HSPA1A, HSPA1B, TNC, IFI27, IFNA1, IFNA13, IGFBP1,
IGFBP7, IKBKB, IL1B, IL1RN, IL6, CXCR1, IL18, INSR, ITGA2, ITGAV, ITGB1, KRT19, LAMB1, LEP, LGALS3, CYP4F3, LTBP1, LTBP2, MAP2, MEN1, MEST, MME, MMP1, MPO, MSH2,
MT-CO2, MYLK, NEUROG1, NGF, NOS3, NTS, OGG1, OXTR, PEBP1, PCP4, PDGFRA, PECAM1, PGAM1, PIK3CA, PIK3CB, PIK3CD, PIK3CG, PLP1, PLXNA2, POU5F1, PPARG, PPP4C, MAPK1, PRLR, PSMB9,
PTHLH, RAD51B, PLAAT4, REST, TRIM27, RXRA, S100A4, S100A11, SALL1, SATB1, CCL2, SDHB, SFRP4, SHH, SLC2A1, SLC2A4, SLC3A2, SMTN, SLC5A3, SMARCB1, SMN1, SMN2, SNRPN, SORD, SOX2,
SPINT1, SRC, STK11, SYP, TAC1, TACR2, TAC3, TACR1, TACR3, TEK, TFAP2C, THBS1, THBS2, TIE1, TIMP2, SEC62, TP53BP1, TSC1, VWF, LAT2, WNT7A, XIST, XPC, XRCC1, XRCC3,
XRCC4, NR4A3, SLC7A5, TKTL1, RECK, KLF11, IFITM1, TP63, NCOA1, BECN1, TNFSF10, TNFSF9, IL18R1, CCN5, SNURF, ARTN, PTTG1, KLF4, PPIG, TSIX, CHST3, ADAMTS4, NCOR1, NCOR2, DEPDC5,
MVP, AKT3, HDAC6, EBI3, ABI2, FST, NCOA2, ATG7, SPINT2, KHDRBS1, EBP, NFAT5, NES, WASF3, FERMT2, SDS, SLC27A4, AKAP13, TNRC6B, RFTN1, SLC7A8, SMUG1, NUP62, TES, PTPN22,
SNORD56, FOXP1, AGO2, PDCD4, HPGDS, PCDH11X, SLC27A6, DCTN4, BET1L, ANGPT4, ANO1, MEG3, ATF7IP, EDEM2, ADCY10, HDAC8, RXFP1, GGCT, SNIP1, NANOG, TET1, PDCD1LG2, FERMT3, ADGRV1, NLRC5,
ATAD1, LINC00473, NACC1, MED8, AZIN2, GNRHR2, CYCSP25, RXFP2, OSCP1, MAGEC3, DNAJB7, ADAMTS15, FAM9A, PLD5, TET3, HCAR2, GADL1, SLC27A1, TBPL2, CASC15, SERTM2, MIRLET7A1, MIRLET7C, MIR150, MIR15B,
MIR182, MIR197, MIR221, MIR29A, MIR93, MIR146B, POTEM, POU5F1P3, POU5F1P4, POTEF, TRG-GCC5-1, RNA5SP202, PGR-AS1, MTCO2P12, LOC110806263

UMLS: C0023267
